Organism: Homo sapiens
Source: Harmonizome dataset GO Biological Process Annotations
Set type: biological process
Association: gene-biological process associations from curated gene annotations
Measurement: association by literature curation

Genes (22):
- CA2 (carbonic anhydrase 2)
- IL12B (interleukin 12B)
- TRAF6 (TNF receptor associated factor 6)
- KLF10 (KLF transcription factor 10)
- IL20 (interleukin 20)
- TMEM64 (transmembrane protein 64)
- PPARGC1B (PPARG coactivator 1 beta)
- GPR68 (G protein-coupled receptor 68)
- ASXL2 (ASXL transcriptional regulator 2)
- ATP6AP1 (ATPase H+ transporting accessory protein 1)
- CCR1 (C-C motif chemokine receptor 1)
- CREB1 (cAMP responsive element binding protein 1)
- OCSTAMP (osteoclast stimulatory transmembrane protein)
- IL23A (interleukin 23 subunit alpha)
- IFNG (interferon gamma)
- GNAS (GNAS complex locus)
- TNFSF11 (TNF superfamily member 11)
- IL23R (interleukin 23 receptor)
- CSF1 (colony stimulating factor 1)
- FOS (Fos proto-oncogene, AP-1 transcription factor subunit)
- IL17A (interleukin 17A)
- TNF (tumor necrosis factor)

Set: positive regulation of osteoclast differentiation
Any process that activates or increases the frequency, rate or extent of osteoclast differentiation. (Gene Ontology, GO_0045672)
Link: http://amigo.geneontology.org/amigo/term/GO:0045672
